Transcription factor: ZBTB3 (zinc finger and BTB domain containing 3)
Species: Homo sapiens
Database: ChEA3 tissue library, prostate
Content: genes co-expressed with the factor in samples of this tissue

Co-expressed genes (300):
RP11-15G8.1, DYDC1, SPMIP5, LLNLF-187D8.1, RP13-130D24.1, LRTOMT, GJD4, AC005752.10, GSDMA, SLC9B1, AK7, ARL11, BCL2L14, TMEM105, CCNB3P1, SWSAP1, RP11-2I17.1, MRPS17P1, ZIM3, VWA5B1, AARD, AC012454.4, BNIP3P37, CHIAP2, MORN3,
RP11-1348G14.1, CTB-167G5.6, FCRL2, TMEM266, TNIP3, CD3G, CMB9-22P13.1, NR5A2, BNIP3P28, CCDC27, MAP3K15, CABP4, KCTD19, FGF22, KLRG1, ZNF835, ZNF396, ZDHHC24, MTND2P12, MEFV, ADAM29, IDO2, CTD-2369P2.10, FAM86C2P, DNAAF1,
UNGP1, RP5-994D16.11, ZNF284, MOBP, ACTG1P9, PTGIR, DDX25, IZUMO1, SYNPO2L, RASGRP4, SIAH3, CEP104, NMNAT1, VENTXP4, RIPPLY3, LRRD1, MTCO1P25, SLC26A8, UPB1, TERB1, RP11-730A19.5, AMD1P4, HVCN1, SLC52A1, RP5-859M6.1,
ZBTB8A, E2F3P2, RP11-382D8.5, TLCD3B, PANO1, ZNF90P3, FAAP20, RP11-804M7.1, MAGIX, GPR83, SLC7A9, SDHAF4, ZNF843, RP11-762H8.2, CFAP92, TERB2, PSPN, CA6, FUT2BP, BEND2, TMEM53, ZNF157, GUSBP5, HOATZ, FUT1,
LYPD5, AC009967.3, TRIML2, TCEANC, HRG, CEP19, SPACA9, MPP4, ATP1A4, GBA1LP, INPP5B, KRTAP9-6, OR7D2, GEMIN6, ODAPH, TMEM234, CRX, AL356289.1, SLC28A2, RP11-820K3.2, AC005281.1, RBM22P2, WARS2, ANKRD45, TTC16,
RP11-503N18.5, USHBP1, CA14, DUSP28, CTD-2521M24.4, ABHD1, ZNF556, CSTL1, PDE4C, TMEM191C, PRR19, PPIL6, CYP3A43, DHODH, ODCP, STMND1, RP11-346I3.2, CRPPA, RP11-390M11.1, DNAH10OS, CTSW, DDX50P1, ERN2, CCDC157, RP11-44F14.1,
UBXN11, ZNF563, RP11-362F19.2, AC016712.1, MTND1P10, LAX1, CTD-2501B8.1, IZUMO2, LRRC10, SHE, INHBE, AC083899.1, STKLD1, RP11-586D19.1, ISLR2, AGBL4, RP11-1016B18.1, RP4-633I8.3, DISP2, MSS51, MORN1, CATSPERH, DSTNP2, AC111200.2, TCERG1L,
RNFT2, WDR83, ZNF208, DRAXIN, POU6F2, ATP1B4, HMGB1P39, SPATA31A7, TMEM210, TMEM213, WDR31, TCEANC2, RP1-34L19.1, MIXL1, AP003068.18, KLHL27, RP1-217P22.2, AC129778.2, PGBD4, AP006285.1, AP006285.2, IFT22, TMPRSS11BNL, ZNF101, RP11-531F16.3,
KIF6, NIM1K, NUGGC, TEDDM1, RPS6P20, LRRN4CL, GPR157, GAPDHP72, B3GNT4, RPL21P122, AL354828.1, RP11-435I10.4, MED18, SAG, CHST6, CLEC3A, PCDHB1, LRRC47, TBCAP2, PINLYP, CNR2, ZNF20, AC013474.4, RPS11P6, ALG6,
P2RX3, LINC00933, SV2C, ANKRD16, MCOLN2, ST7L, APOC1P1, FFAR2, DSTYK, ZNF570, CELA2A, SLC24A4, GMEB1, PRSS27, PRAM1, SLC35E2A, RP11-111M22.2, ATCAY, CTC-454I21.3, ZFR2, TMA16P2, RPL5P4, FAAP24, C12orf43, OR6R2P,
TYRO3, GPN2, DNAAF4, TMPRSS11B, RHD, SLC2A3P2, IL12RB1, RP1-296G17.3, TLL2, CDHR4, LRRC74B, AC019109.1, RP11-339B9.1, RPL12P13, RP11-29H23.5, AICDA, NQO2, C1orf50, NKAP, C2orf81, OTUD6A, ZNF90, ZNF674, DPF1, TRUB2,
ANGPTL7, RP11-124D2.7, MMACHC, BCAS4, NME6, CNDP1, ZNF766, SLC6A4, AC068044.1, EIF2S2P5, POLD4, IARS2P1, FAM76A, GLB1L, SLIRP-OT1, FITM2, TRIM72, ERCC4, RP11-354K4.1, TAF1L, STOML1, CCL22, MYO15A, C1orf87, SLC12A3
